# peroxisome biogenesis disorder 7A

Organism: Mus musculus
Source: Alliance of Genome Resources disease annotations
Evidence codes: IEA electronic annotation

A Zellweger syndrome that has material basis in homozygous or compound heterozygous mutation in the PEX26 gene on chromosome 22q11.

Associated genes (1):
- Pex26 (peroxisomal biogenesis factor 26): implicated via orthology, IEA based on PEX26 (Hsa)

Identifier: DOID:0080482
Synonyms: PBD7A; peroxisome biogenesis disorder 7A (Zellweger)
Parent terms: is a peroxisomal biogenesis disorder; is a Zellweger syndrome
